Organism: Homo sapiens
Source: Harmonizome dataset PhosphoSitePlus Substrates of Kinases
Set type: kinase
Association: substrate-kinase associations from low-throughput or high-throughput phosphoproteomics data
Measurement: association by data aggregation

Genes (4):
- BANF1 (barrier to autointegration nuclear assembly factor 1)
- COIL (coilin)
- TP53 (tumor protein p53)
- USP25 (ubiquitin specific peptidase 25)

Gene list: VRK2
vaccinia related kinase 2. This gene encodes a member of the vaccinia-related kinase (VRK) family of serine/threonine protein kinases. The encoded protein acts as an effector of signaling pathways that regulate apoptosis and tumor cell growth. Variants in this gene have been associated with schizophrenia. Alternative splicing results in multiple transcript variants that differ in their subcellular localization and biological activity. [provided by RefSeq, Jan 2014] (NCBI Entrez Gene Database, 7444)
Link: http://www.ncbi.nlm.nih.gov/gene/7444
